GO term: regulation of neutrophil degranulation
Species: Canis lupus familiaris
Database: Gene Ontology annotations
Description: Any process that modulates the frequency, rate, or extent of neutrophil degranulation.
Identifier: GO:0043313
Synonyms: regulation of neutrophil granule exocytosis
Parent terms: is a regulation of myeloid leukocyte mediated immunity; is a regulation of leukocyte degranulation; is a regulation of immune response
Regulates: regulates neutrophil degranulation
Child terms with annotated genes: negative regulation of neutrophil degranulation (1); positive regulation of neutrophil degranulation (2)
Aspect: biological process
Evidence codes: IEA electronic annotation

Genes annotated directly (1):
- SYK (spleen associated tyrosine kinase): involved in, IEA

Further genes annotated to more specific terms (3):
CD177, ITGAM, SPI1
